Phenotype: neuroblast BAmv3
Species: Drosophila melanogaster
Database: FlyBase phenotype annotations (phenotypic class, or the anatomical structure affected)
Description: Neuroblast of the deutocerebrum (Kumar et al., 2009) that generates three types of antennal lobe projection neuron; uniglomerular, biglomerular and multiglomerular, which all tend to send axons to glomeruli of the mushroom body calyx (Das et al., 2013). The neurons have cell bodies on the anterior-dorsal surface of the antennal lobe in the adult (Jefferis et al., 2001; Yu et al., 2013).
Identifier: FBbt:00067346
Synonyms: antero-dorsal AL neuroblast; antero-dorsal antennal lobe neuroblast; neuroblast adNB; neuroblast adPN; neuroblast ALad1; neuroblast BAmv3
Parent terms: is a deutocerebral neuroblast; is a antennal lobe neuroblast; is a type I neuroblast; is a neuroblast BA

Genes whose perturbation gives this phenotype (1):
- GlyRS (Glycyl-tRNA synthetase): GlyRS<team> (somatic clone) PMID:17529987
